Organism: Homo sapiens
Source: Enrichr library Rummagene signatures
Set type: gene sets mined from supplementary tables of open-access papers
Resource: https://rummagene.com/

Labelled down (413):
MAGEA8, ITGBL1, UGT2A3, XYLT1, FHL1, OLFML3, SMTNL2, SLC16A5, SYT13, BCHE, SLC43A3, SOSTDC1, TMPRSS4, NNT, PSG7, CDK6, TINAGL1, CPNE8, CEACAM6, COTL1, ANXA3, IFI44L, PLA2G4A, HDAC9, SLCO1B3,
SPESP1, ADAM19, LMCD1, APOL6, TGFBI, FABP5, SSX2B, CPVL, PROX1, IL18, ANXA1, JHY, COX7B2, SFRP1, KRT5, DPYSL3, RSAD2, PLEKHA2, GPRC5D, TSPAN2, SLITRK6, TNC, GREM1, ICAM2, CALCA,
LGALS3, MKRN3, TCF15, S100A4, PSG3, FXYD5, IGF2BP1, NQO1, ZNF750, PSG8, HLA-DRA, SP110, APOBEC3F, NLRP7, PYHIN1, POF1B, MCTP1, IL4R, CLDN1, SULT1C2, PSMB8, SLCO1B1, SLC9A9, BMP7, SATB1,
PPARG, HFE, CLDN10, TYRP1, CASP4, ZYG11A, PHF11, TMPRSS11E, CEACAM7, ANXA2, TTC22, ELMO1, PSG4, STAT1, SNX5, XCL1, GSDMD, MAGEA2, TMPRSS3, RAC2, IGFBP4, CLIP4, NRK, GPX3, THSD4,
MMP14, ADGRD1, DDX43, HSPB8, CCNJL, CTHRC1, MAGEA6, DUSP5, GALNT12, LY6K, CLEC7A, MATN2, CHST11, DAPP1, GGH, HOXB9, ISG15, PLSCR1, IGF2BP3, CTTNBP2, FHL2, CAMK1D, SKAP1, RGS1, CNGB3,
PSTPIP2, ANXA2P2, LHFPL6, SRARP, CXCR4, LPAR6, CSMD3, IFI35, S100A14, TDO2, IFIT2, FBLN1, SLFN13, RET, ARL4C, APOL4, EPB41L3, PAPSS2, OAS1, ICAM1, SCN2A, SLITRK3, PSG6, BMP6, SAMD9L,
SFN, RGS13, TBX5, SPRR1A, ARMCX1, SDR16C5, CD44, CPNE5, OOEP, FZD10, SSX7, TAGLN2, CNN3, GALNT14, INHBB, IFIT1B, CSTA, CEACAM1, S100A6, FERMT1, HLA-DRB5, CEACAM5, CHST9, FSCN1, XAF1,
APOL3, HEXA, CD8B, PLEKHG1, ARHGDIB, ASS1, ANO3, LGSN, RORB, PLCL2, DDX60, PAM, IKZF1, SSX6P, ARHGAP23, MAGEA2B, MBNL2, NMI, SEMA3E, SPINK5, HMGN5, LAMA4, ENTPD3, IFI27, HLA-DRB3,
MAGEA4, KCTD12, CD177, CHST15, FBLN2, AGPAT4, CES1, B3GNT3, NCALD, NTF3, DENND2D, TRPM6, SULT1C4, CD40, SHFL, PTGS2, FAS, MX2, IL27RA, SSX2, ZNF469, TMEM154, RAB34, KRT20, COL2A1,
HEY1, ARSJ, IPCEF1, CCND2, AHR, PSG9, CHI3L1, IL1RAP, RBMS1, RGN, CKMT2, ANO5, SP140, LPCAT2, BCAT1, RANBP2, GBP3, FABP5P3, INSM1, IFI27L2, KCND2, SERTAD4, SH3BP5, PAX3, SSX4,
NKD1, APOBEC3D, FSTL5, SSX5, MDFIC, ASCL2, APOBEC3G, HACD4, MPPED2, CCNB3, EFHD2, MSN, MAGEA3, SH3KBP1, GSTP1, TIAM1, HLA-DRB4, IFIT1, SLCO1B7, SSX4B, APOBEC3H, CES1P1, IFITM1, HOXB8, BST2,
CCL20, IGFBP7, PARP14, GTSF1, TMEM71, HTR2C, GDA, PTH2R, KRT15, DKK3, MACC1, CDH3, PNMA5, ENPP2, EPSTI1, CYBA, TP63, IFI44, SEMA3D, TAFA5, CIBAR1, KRT222, RASGEF1A, MAGEA9B, ADD2,
S100A9, KCNN4, KLK11, MAGEA12, PSG1, TRIM38, PLCG2, MAGEA10, APOL1, TGM2, VAV1, MAB21L4, PLTP, FYB1, CASP5, MNDA, SP140L, LY96, CCN6, SLC16A7, MAGEA11, OAS2, IFIT3, GINS4, APOBEC3B,
HLA-DRB1, MAGEA1, CXCL17, GABRA3, TNS4, GREM2, PHLDA1, PDGFC, MUC15, LAMP3, PTPRO, MYOF, IL13RA1, ARMCX2, OAS3, SLFN11, LRRK2, BMP4, NLRP2, PPP4R4, SSX3, MAGEA9, WSCD1, HVCN1, XCL2,
PRDM16, IFI27L1, TM4SF1, IFITM3, SSX1, CPM, ROBO1, CCL2, SULT1C3, OASL, INPP5D, ZNF711, SSX9P, PIK3R1, KLK10, ANO1, TLR4, CD200, CXCL10, SP100, APOL2, IFITM2, CTSC, NR3C1, ARL15,
DNASE1L3, SERPINB1, WDR72, RTP4, SSX8P, SOX2, VSNL1, PLS3, DMD, BHMT2, SRGN, KIT, MX1, UBE2L6, UBXN10, CD8B2, TMPRSS13, GPNMB, NTN1, GJC1, FBN1, DOCK11, SEL1L3, GBP2, SPATS2L,
UBASH3B, ST6GALNAC2, SLC12A1, SYN2, ETS1, GBP1, DNAH8, PYCARD, CRISP2, SH3BGRL, PPP1R14C, SORL1, ROR2

Gene set: PMC9414743-NIHMS1797327-supplement-2.xlsx-DEGs-Cluster1 VS Cluster2 DN
Study: PMC9414743
